Organism: Bos taurus
Source: Gene Ontology annotations
Aspect: biological process
Evidence codes: IEA electronic annotation

Genes annotated directly (1):
- OSR1 (odd-skipped related transcription factor 1): involved in, IEA

GO term: mesonephric duct morphogenesis
The process in which the anatomical structures of the mesonephric duct are generated and organized. A mesonephric duct is a tube drains the mesonephros.
Identifier: GO:0072180
Parent terms: is a mesonephric tubule morphogenesis; is a nephric duct morphogenesis; part of mesonephric duct development
